Organism: Mus musculus
Source: Mouse Genome Informatics, Mammalian Phenotype annotations of single-gene genotypes

Genes whose perturbation gives this phenotype (21):
- Ash1l (ASH1 like histone lysine methyltransferase): Ash1l<Gt(AL0395)Wtsi>/Ash1l<Gt(AL0395)Wtsi> PMID:26333994
- Awat2 (acyl-CoA wax alcohol acyltransferase 2): Awat2<tm1.2Golc>/Awat2<tm1.2Golc> PMID:32851726; Awat2<tm1.2Golc>/Y PMID:32851726
- Chd7 (chromodomain helicase DNA binding protein 7): Chd7<Looper>/Chd7<+> PMID:24840056; Chd7<Trooper>/Chd7<+> PMID:29615807
- Eda (ectodysplasin-A): Eda<Ta-6J>/Y PMID:15972955
- Foxn1 (forkhead box N1): Foxn1<nu>/Foxn1<nu> PMID:1287512; Foxn1<nu>/Foxn1<+> PMID:1287512
- Foxp3 (forkhead box P3): Foxp3<sf>/Y PMID:2053595; Foxp3<tm2Flv>/Y PMID:17220876
- Gy (gyro deletion region): Gy/Y PMID:3460077
- Idc (iris dysplasia with cataract): Idc/Idc<+> PMID:7035547
- Kmt2e (lysine (K)-specific methyltransferase 2E): Kmt2e<tm1Apa>/Kmt2e<tm1Apa> PMID:18854576
- Nfkbiz (nuclear factor of kappa light polypeptide gene enhancer in B cells inhibitor, zeta): Nfkbiz<tm1Aki>/Nfkbiz<tm1Aki> PMID:15671285; Nfkbiz<tm1Aki>/Nfkbiz<tm1Aki> PMID:18441309
- Orai1 (ORAI calcium release-activated calcium modulator 1): Orai1<tm1Rao>/Orai1<tm1Rao> PMID:18591248
- Ppia (peptidylprolyl isomerase A): Ppia<tm1Lubn>/Ppia<tm1Lubn> PMID:15308100
- Psip1 (PC4 and SFRS1 interacting protein 1): Psip1<Gt(betageo)1Hgs>/Psip1<Gt(betageo)1Hgs> PMID:16980622
- Rad23b (RAD23 homolog B, nucleotide excision repair protein): Rad23b<tm1Gvh>/Rad23b<tm1Gvh> PMID:11809813
- Rock1 (Rho-associated coiled-coil containing protein kinase 1): Rock1<tm1Sna>/Rock1<tm1Sna> PMID:15753128
- Scd2 (stearoyl-Coenzyme A desaturase 2): Scd2<swty>/Scd2<swty>
- Sh3bp2 (SH3-domain binding protein 2): Sh3bp2<tm1Bjro>/Sh3bp2<tm1Bjro> PMID:17218256
- Snai2 (snail family zinc finger 2): Snai2<tm2Grid>/Snai2<tm2Grid> PMID:9659933; Snai2<tm1Look>/Snai2<tm1Look> PMID:12398892
- Sod1 (superoxide dismutase 1, soluble): Sod1<tm1Leb>/Sod1<tm1Leb> PMID:25036096
- Tmem79 (transmembrane protein 79): Tmem79<ma>/Tmem79<ma> PMID:24084074
- Traf3ip2 (TRAF3 interacting protein 2): Traf3ip2<tm1.1Lix>/Traf3ip2<tm1.1Lix> PMID:18624351

Phenotype: blepharitis
inflammation of the eyelids
Identifier: MP:0005251
Synonyms: eye lid inflammation; inflamed eyelids; palpebritis
Parent terms: is a eye inflammation
Child terms with annotated genes: Meibomian gland inflammation (1)
